# dihydropteroate synthase activity

Organism: Saccharomyces cerevisiae S288C
Source: Gene Ontology annotations
Aspect: molecular function
Evidence codes: IBA biological aspect of ancestor; IDA direct assay; IEA electronic annotation; IMP mutant phenotype; RCA reviewed computational analysis

Catalysis of the reaction: 2-amino-4-hydroxy-6-hydroxymethyl-7,8-dihydropteridine diphosphate + 4-aminobenzoate = diphosphate + dihydropteroate.

Genes annotated directly (1):
- FOL1 (trifunctional dihydropteroate synthetase/dihydrohydroxymethylpterin pyrophosphokinase/dihydroneopterin aldolase FOL1): enables, IMP PMID:11731153; IDA PMID:15169867; IEA; IBA; 4 more

Identifier: GO:0004156
Parent terms: is a transferase activity, transferring alkyl or aryl (other than methyl) groups
